familial temporal lobe epilepsy 8
Mus musculus, Alliance of Genome Resources disease annotations

A temporal lobe epilepsy characterized by autosomal dominant inheritance of complex partial seizures with occasional secondary generalization and that has material basis in heterozygous mutation in the GAL gene on chromosome 11q13.

Identifier: DOID:0060754
Synonyms: ETL8; GAL-related condition
Parent terms: is a autosomal dominant disease; is a temporal lobe epilepsy
Evidence codes: IEA electronic annotation

Associated genes (1):
- Gal (galanin and GMAP prepropeptide): implicated via orthology, IEA based on GAL (Hsa)
